microRNA set: GPBP1L1
Species: Homo sapiens
Database: miEAA, NPInter mature

microRNAs (135):
- hsa-miR-543
- hsa-miR-548b-3p
- hsa-miR-4429
- hsa-miR-503-3p
- hsa-miR-577
- hsa-miR-548a-5p
- hsa-miR-556-3p
- hsa-miR-363-3p
- hsa-miR-375-3p
- hsa-miR-126-3p
- hsa-miR-4275
- hsa-miR-320b
- hsa-miR-3167
- hsa-miR-646
- hsa-miR-30e-3p
- hsa-miR-3121-3p
- hsa-miR-7-1-3p
- hsa-miR-504-5p
- hsa-miR-599
- hsa-miR-340-5p
- hsa-miR-889-3p
- hsa-miR-9-5p
- hsa-miR-345-5p
- hsa-miR-1301-3p
- hsa-miR-338-3p
- hsa-miR-16-1-3p
- hsa-miR-647
- hsa-miR-3529-5p
- hsa-miR-15b-3p
- hsa-miR-1179
- hsa-miR-374b-3p
- hsa-miR-6884-5p
- hsa-miR-507
- hsa-miR-503-5p
- hsa-miR-876-5p
- hsa-miR-5590-3p
- hsa-miR-651-5p
- hsa-miR-557
- hsa-miR-367-3p
- hsa-miR-142-3p
- hsa-miR-3164
- hsa-miR-16-2-3p
- hsa-miR-506-3p
- hsa-miR-369-3p
- hsa-miR-323a-3p
- hsa-miR-600
- hsa-miR-381-3p
- hsa-miR-744-3p
- hsa-miR-590-3p
- hsa-miR-495-3p
- hsa-miR-607
- hsa-miR-582-3p
- hsa-miR-3065-3p
- hsa-miR-1224-3p
- hsa-miR-337-3p
- hsa-miR-92a-1-5p
- hsa-miR-424-3p
- hsa-miR-497-3p
- hsa-miR-377-3p
- hsa-miR-515-3p
- hsa-miR-1207-3p
- hsa-miR-382-5p
- hsa-miR-15a-3p
- hsa-miR-3145-3p
- hsa-miR-409-3p
- hsa-miR-616-3p
- hsa-miR-190b-5p
- hsa-miR-25-3p
- hsa-miR-130a-3p
- hsa-miR-4282
- hsa-miR-28-3p
- hsa-miR-664a-3p
- hsa-miR-129-2-3p
- hsa-miR-320c
- hsa-miR-328-3p
- hsa-miR-2276-3p
- hsa-miR-300
- hsa-miR-548h-5p
- hsa-miR-320d
- hsa-miR-342-3p
- hsa-miR-548x-3p
- hsa-miR-15b-5p
- hsa-miR-548d-3p
- hsa-miR-485-3p
- hsa-miR-548l
- hsa-miR-633
- hsa-miR-410-3p
- hsa-miR-379-3p
- hsa-miR-1226-3p
- hsa-miR-384
- hsa-miR-34a-3p
- hsa-miR-29b-2-5p
- hsa-miR-944
- hsa-miR-548c-3p
- hsa-miR-548p
- hsa-miR-513a-3p
- hsa-miR-548n
- hsa-miR-3148
- hsa-miR-559
- hsa-miR-211-3p
- hsa-miR-4310
- hsa-miR-32-3p
- hsa-miR-1909-3p
- hsa-miR-374c-5p
- hsa-miR-570-3p
- hsa-miR-1249-3p
- hsa-miR-490-3p
- hsa-miR-224-3p
- hsa-miR-190a-5p
- hsa-miR-544a
- hsa-miR-488-3p
- hsa-miR-3163
- hsa-miR-7-2-3p
- hsa-miR-548i
- hsa-miR-668-3p
- hsa-miR-655-3p
- hsa-miR-656-3p
- hsa-miR-3156-5p
- hsa-miR-186-3p
- hsa-miR-320a-3p
- hsa-miR-92b-3p
- hsa-miR-514b-3p
- hsa-miR-224-5p
- hsa-miR-195-3p
- hsa-miR-514a-3p
- hsa-miR-604
- hsa-miR-204-3p
- hsa-miR-1252-5p
- hsa-miR-20a-3p
- hsa-miR-3133
- hsa-miR-424-5p
- hsa-miR-579-3p
- hsa-miR-202-3p
- hsa-miR-3143
- hsa-miR-129-5p
